Abnormality of the sternum
Homo sapiens, DisGeNET, all sources

UMLS: C1860493
Class: Anatomical Abnormality

Score 0.1 to 0.3 (45):
- ACTA2 (actin alpha 2, smooth muscle)
- ABCC6 (ATP binding cassette subfamily C member 6)
- CDC42 (cell division cycle 42)
- COL2A1 (collagen type II alpha 1 chain)
- ELN (elastin)
- FBN1 (fibrillin 1)
- FOXE3 (forkhead box E3)
- LOX (lysyl oxidase)
- SMAD3 (SMAD family member 3)
- MAT2A (methionine adenosyltransferase 2A)
- MYH11 (myosin heavy chain 11)
- MYLK (myosin light chain kinase)
- PIK3C2A (phosphatidylinositol-4-phosphate 3-kinase catalytic subunit type 2 alpha)
- PRKG1 (protein kinase cGMP-dependent 1)
- MAP2K2 (mitogen-activated protein kinase kinase 2)
- PTCH1 (patched 1)
- PTPN11 (protein tyrosine phosphatase non-receptor type 11)
- RAF1 (Raf-1 proto-oncogene, serine/threonine kinase)
- RIT1 (Ras like without CAAX 1)
- SOS1 (SOS Ras/Rac guanine nucleotide exchange factor 1)
- TGFB2 (transforming growth factor beta 2)
- TGFB3 (transforming growth factor beta 3)
- TGFBR1 (transforming growth factor beta receptor 1)
- TGFBR2 (transforming growth factor beta receptor 2)
- MFAP5 (microfibril associated protein 5)
- LZTR1 (leucine zipper like post translational regulator 1)
- PTCH2 (patched 2)
- SYNGAP1 (synaptic Ras GTPase activating protein 1)
- IFT140 (intraflagellar transport 140)
- MED12 (mediator complex subunit 12)
- HUWE1 (HECT, UBA and WWE domain containing E3 ubiquitin protein ligase 1)
- OBSL1 (obscurin like cytoskeletal adaptor 1)
- IFT172 (intraflagellar transport 172)
- DYNC2LI1 (dynein cytoplasmic 2 light intermediate chain 1)
- SUFU (SUFU negative regulator of hedgehog signaling)
- RIN2 (Ras and Rab interactor 2)
- TMCO1 (transmembrane and coiled-coil domains 1)
- DYNC2I1 (dynein 2 intermediate chain 1)
- IFT80 (intraflagellar transport 80)
- WDR19 (WD repeat domain 19)
- PIEZO2 (piezo type mechanosensitive ion channel component 2)
- DYNC2H1 (dynein cytoplasmic 2 heavy chain 1)
- TTC21B (tetratricopeptide repeat domain 21B)
- DYNC2I2 (dynein 2 intermediate chain 2)
- CEP120 (centrosomal protein 120)

Score below 0.1, mostly text-mined (1):
MNAT1
